glycolipid transfer activity
Mus musculus, Gene Ontology annotations

Removes a glycolipid from a membrane or a monolayer lipid particle, transports it through the aqueous phase while protected in a hydrophobic pocket, and brings it to an acceptor membrane or lipid particle. A glycolipid is a compound usually containing 1-4 linked monosaccharide residues joined by a glycosyl linkage to a lipid.

Identifier: GO:0017089
Synonyms: glycolipid carrier activity
Parent terms: is a lipid transfer activity
Child terms with annotated genes: cerebroside transfer activity (2)
Aspect: molecular function
Evidence codes: IEA electronic annotation; ISO sequence orthology; ISS sequence or structural similarity

Genes annotated directly (2):
- Gltp (glycolipid transfer protein): enables, ISS; IEA; ISO
- Plekha8 (pleckstrin homology domain containing A8): enables, ISS; IEA; ISO

Further genes annotated to more specific terms (1):
Pltp
